# p2rx4

Organism: Homo sapiens
Source: Harmonizome dataset GeneRIF Biological Term Annotations
Set type: biological term
Association: gene-biological term associations from literature-supported statements describing functions of genes
Measurement: association by literature curation

purinergic receptor P2X, ligand gated ion channel, 4. The product of this gene belongs to the family of purinoceptors for ATP. This receptor functions as a ligand-gated ion channel with high calcium permeability. The main pharmacological distinction between the members of the purinoceptor family is the relative sensitivity to the antagonists suramin and PPADS. The product of this gene has the lowest sensitivity for these antagonists. Multiple alternatively spliced transcript variants, some protein-coding and some not protein-coding, have been found for this gene. [provided by RefSeq, Feb 2012] (NCBI Entrez Gene Database, 5025)

Genes (2):
- P2RX4 (purinergic receptor P2X 4)
- P2RX7 (purinergic receptor P2X 7)
